BL2380 (RFWD3)
Homo sapiens, Harmonizome dataset NURSA Protein Complexes

Set type: protein complex
Association: protein-protein complex associations by identification of protein in complex recovered using IP-MS
Measurement: protein complex by immuno-precipitation followed by mass spectrometry

Genes (79):
ACTG1, ARFGAP2, BMPER, CCT2, CCT5, CCT6A, DCD, DDB1, DDX17, DDX39A, DDX3Y, DDX46, DDX5, DNHD1, DNM3, DSP, EEF1A1, EIF4A2, FEN1, FHL3, FLNA, GPSM1, GTF2I, GTF3C3, HNRNPK,
HNRNPU, HSP90AA1, HSP90AB1, HSPA1B, HSPA1L, HSPA2, HSPA5, HSPA6, HSPA8, HSPB1, INPPL1, KIF23, KPNA2, LAMA3, LMNA, LYZ, MAD1L1, MATR3, MSH2, MYO6, NDUFAF5, NUMA1, OSBPL10, OSBPL11, OSBPL9,
PARP1, PCBP1, PCBP2, PFKP, PTBP1, PUS1, RAD50, RBMXL1, RFC2, RIF1, RPLP0, RPRD2, SEPTIN9, SMARCC2, TARDBP, TEKT5, TOP2A, TPR, TPX2, TRIM21, TRIP13, TUBA3E, TUBB, TUBB2A, TUBB4B,
TUBB6, U2AF1, XPO4, ZYX
